# ABalppppap

Organism: Caenorhabditis elegans
Source: Alliance of Genome Resources curated wild-type expression

embryonic cell

Genes expressed here (2):
- egl-18 (Putative transcription factor egl-18): (Nematoda Life Stage, in situ reporter) PMID:11532911
- elt-6 (Transcription factor elt-6): (Nematoda Life Stage, in situ reporter) PMID:11532911

Identifier: WBbt:0006050
Parent terms: is a embryonic cell
